Organism: Homo sapiens
Source: Harmonizome dataset DISEASES Text-mining Gene-Disease Association Evidence Scores
Set type: disease
Association: gene-disease associations from automated text-mining of biomedical literature
Measurement: association by text-mining

Genes (15):
- ATP12A (ATPase H+/K+ transporting non-gastric alpha2 subunit)
- ATP4A (ATPase H+/K+ transporting subunit alpha)
- CENPC (centromere protein C)
- REXO1L1P (REXO1 like 1, pseudogene)
- CENPB (centromere protein B)
- CCL8 (C-C motif chemokine ligand 8)
- MLN (motilin)
- GAST (gastrin)
- ENO2 (enolase 2)
- PTPRC (protein tyrosine phosphatase receptor type C)
- CHAT (choline O-acetyltransferase)
- CALCA (calcitonin related polypeptide alpha)
- CCK (cholecystokinin)
- VIP (vasoactive intestinal peptide)
- POMC (proopiomelanocortin)

Gene set: dyskinesia of esophagus
